microRNA set: regulation of dendritic cell cytokine production (GO:0002730)
Species: Rattus norvegicus
Database: miEAA, GO Annotations indirect mature

microRNAs (5):
- rno-miR-144-3p
- rno-miR-181c-5p
- rno-miR-199a-5p
- rno-miR-27a-3p
- rno-miR-344b-1-3p
